Gene set: PMC5814445-41467 2017 2688 MOESM11 ESM.xls-b Overlap Chr 11 And ATM-Unnamed 1 ATM
Species: Homo sapiens
Database: Enrichr library Rummagene kinases
Study: PMC5814445
Set type: gene sets mined from supplementary tables of open-access papers
Resource: https://rummagene.com/

Genes (491):
AAR2, AARS1, ABCA1, ABCC5, ACAT1, ACBD3, ACO1, ACSL3, ACSL5, ACTR3, ADNP2, AFDN, AHSA1, AIDA, AIFM1, AKAP8, AKNA, AKTIP, ALDOC, AMFR, ANXA2R, ANXA7, AP1M1, APBB1IP, ARHGAP30,
ARHGAP9, ARHGEF2, ARHGEF3, ARID4A, ARL4A, ARPC5, ASB7, ATAD2, ATG14, ATL2, ATP6V0E1, ATXN2L, BAG4, BAZ1A, BAZ2B, BCL2, BCL7B, BCLAF1, BHLHE40, BLOC1S2, BLOC1S5, BNIP1, BNIP2, BTG3, BUB3,
CA5B, CAP1, CASZ1, CBL, CBR4, CCM2, CD47, CD83, CDC14A, CDC42EP4, CDC5L, CDCA4, CDK10, CDK2AP2, CDK7, CDKN1A, CENPN, CHCHD4, CHPT1, CIRSR, CLIP4, CLOCK, CNIH2, COA3, COL9A2,
COPB2, COPS2, COPS3, COPS8, COQ10B, COX10, CPSF2, CPVL, CRY1, CRY2, CRYZ, CSNK1G3, CSTF3, CTC1, CTNNAL1, CTSC, CUL4A, CWC25, CWF19L2, CYB5B, DCAF7, DCP1A, DDB1, DDX21, DDX24,
DDX47, DEXI, DHRS3, DHX40, DHX9, DNAJB9, DNAJC2, DNAJC24, DNAJC25, DNAJC25-GNG10, DPAGT1, DPM1, DSTYK, DTX2, DUSP10, DUSP11, DUSP8, DYNC1I2, DYNLL1, DYNLT3, EAF1, EIF1, EIF1B, EIF2AK3, EIF4H,
EIF5, ELK4, EOLA1, EOLA2, EP300, EPG5, ETF1, ETS1, EXOC2, EXOSC9, EXT2, FAM120B, FAM133A, FAM133B, FBXL16, FBXO11, FBXO3, FBXW7, FEM1B, FLI1, FOXO3, FOXRED1, FXR1, FYN, GABPB1,
GFOD1, GIMAP4, GIMAP5, GIMAP6, GIMAP8, GLG1, GLS, GLT8D1, GNA13, GRPEL1, GTF2B, GTF3C4, H2AC4, H2AC8, H2AX, H2AZ2, H2BC13, H3C13, H3C14, H3C15, H3C2, HBP1, HIF1A, HINFP, HIP1R,
HIPK2, HM13, HMGB3, HMGXB4, HNRNPA2B1, HNRNPDL, HPCAL1, HPS1, HROB, HSD17B4, HSPA14, IDS, IFNAR1, IGF2R, IL10RB, ILF2, ILF3, ING3, IP6K2, IQGAP1, IRF2BP2, ISCA1, ISCU, ITK, ITM2C,
ITPKB, ITPRID2, JADE1, JOSD1, KANSL2, KBTBD8, KDM2A, KLF10, KLF6, KLF9, KLHL11, KLHL22, KLHL6, KMT2E, KPNA2, LARP4B, LDLR, LLPH, LONRF3, LPAR2, LRATD2, LRRC37A, LRRC37A2, LRRC37A3, LRRC37B,
LRRC8C, LYZ, M6PR, MAD2L1BP, MAPK6, MARCHF5, MASTL, MATR3, MAX, MB, MB21D2, MBIP, MBP, MED13, MED30, METTL13, MIDEAS, MMD, MMS19, MNT, MOB4, MORF4L1, MRPL20, MRPL22, MRPL44,
MTLN, MUL1, MVB12B, MXI1, NAA20, NAA30, NAF1, NCAPH2, NCKAP1L, NCOA3, NFATC3, NFKBIA, NGDN, NGRN, NLRX1, NMT1, NOTCH1, NPAT, NR1D2, NRBF2, NSFL1C, NUB1, NUP43, NUP54, NVL,
NXT1, OAS2, ODAD4, OSER1, OTUD4, OXR1, PAK2, PARN, PARP4, PATL1, PBK, PCID2, PCMT1, PCNX4, PDE4D, PDE7A, PEAK1, PER2, PHF23, PHF5A, PIGA, PIK3C2A, PIK3CA, PIM3, PITHD1,
PLEKHF2, PLEKHM1, PLEKHM2, PLK4, PLRG1, PNO1, PNPLA8, POLR1F, POLR2D, POMC, POMGNT2, PPIF, PPM1A, PPP1R8, PPP2CA, PPTC7, PRC1, PRDM2, PRKAA1, PRKAR1A, PRNP, PSMC2, PSMD12, PSMD6, PSMD9,
PTPN1, PTPN6, PTPRF, RAB10, RAB11FIP2, RAB21, RAB22A, RAB2A, RAB30, RAB40C, RAB5B, RAB7A, RAD23B, RAE1, RALA, RALBP1, RAMAC, RAMACL, RANBP2, RASA1, RASA3, RASAL3, RB1CC1, RCE1, RELB,
RESF1, REXO2, RIOK1, RIOK2, RIPK3, RIPOR2, RMND5A, RNF10, RNF213, RNMT, RORA, RPA2, RPF1, RPL32, RPS6KA1, RPUSD3, RSBN1L, RUVBL1, RWDD1, SAAL1, SBDS, SCD, SDE2, SDHD, SENP2,
SERINC1, SESN1, SETD3, SH2B3, SH2D3C, SIPA1, SKA2, SKP1, SLAMF6, SLC25A20, SLC25A26, SLC25A36, SLC30A5, SLC37A4, SLC40A1, SLC4A7, SLC5A3, SLC71A1, SLC71A2, SLC8B1, SMC3, SMIM13, SNX27, SON, SPATA2,
SPHK2, SPRTN, SPRY1, SPTAN1, SPTY2D1, SRP19, SRSF10, SYS1, TADA1, TBC1D15, TCAF2, TCAF2C, TET2, TFAM, TFB2M, TFG, TFIP11, THUMPD2, TIMM23, TIMM23B, TLN1, TMEM11, TMEM223, TMEM254, TMEM59,
TMPO, TNFRSF21, TNPO1, TOMM20, TOR1AIP1, TP53BP2, TP53INP2, TRAPPC11, TRIP11, TRPV2, TSFM, TTC13, TTC17, TTC39C, TUBB6, TUFT1, TXLNA, TXLNG, UBAC2, UBE2D2, UBE2D3, UBE2G1, UBE2L3, UBE2L5, UQCRFS1,
UQCRFS1P1, USP30, USP42, UTP18, VAPA, VCPKMT, VIRMA, VPS37D, VPS41, VWCE, WBP11, WDR43, WDR48, WHAMM, WIPF1, YTHDF2, YTHDF3, YWHAB, ZBTB10, ZBTB21, ZBTB43, ZBTB5, ZCCHC17, ZFP91, ZHX2,
ZMYM1, ZMYM6, ZNF124, ZNF136, ZNF207, ZNF248, ZNF263, ZNF322, ZNF326, ZNF410, ZNF655, ZNF670, ZSWIM6, ZW10, ZXDA, ZXDB
